MXD4 (MAX dimerization protein 4)
Homo sapiens, RegNetwork

Targets (6):
MAX, MLX, ODC1, SHBG, SIN3A, TCP10L
